Cell type: Epithelial cell, Epithelium
Species: Homo sapiens
Database: CellMarker 2.0
Cell Ontology: CL:0000066
Papers: Side population cells contribute to the genesis of human endometrium. Fertility and sterility 2008 (PMID 18462721) | Immune Defense Protein Expression in Highly Purified Mouse Lung Epithelial Cells. American journal of respiratory cell and molecular biology 2015 (PMID 26574781) | Intestinal Receptor of SARS-CoV-2 in Inflamed IBD Tissue Seems Downregulated by HNF4A in Ileum and Upregulated by Interferon Regulating Factors in Colon. Journal of Crohn's & colitis 2020 (PMID 32915959) | Spatiotemporal analysis of human intestinal development at single-cell resolution. Cell 2021 (PMID 33406409) | Improved detection of tumor suppressor events in single-cell RNA-Seq data. NPJ genomic medicine 2020 (PMID 33083012) | SARS-CoV-2 activates lung epithelial cell proinflammatory signaling and leads to immune dysregulation in COVID-19 patients. EBioMedicine 2021 (PMID 34311326) | Biologically indeterminate yet ordered promiscuous gene expression in single medullary thymic epithelial cells. The EMBO journal 2019 (PMID 31657037) | Chloride channels regulate differentiation and barrier functions of the mammalian airway. eLife 2020 (PMID 32286221)
Tissue: Epithelium
Condition: normal

Marker genes (14):
- APOA1 (apolipoprotein A1): experiment (PMID 32915959)
- CD34 (CD34 molecule): experiment (PMID 18462721)
- CHGA (chromogranin A): experiment (PMID 33406409)
- ENPEP (glutamyl aminopeptidase): experiment (PMID 32915959)
- EPCAM (epithelial cell adhesion molecule): experiment (PMID 32286221)
- FABP7 (fatty acid binding protein 7): experiment (PMID 32915959)
- IVL (involucrin): review (PMID 31657037)
- KRT10 (keratin 10): review (PMID 31657037)
- KRT8 (keratin 8): experiment (PMID 32427931)
- NEUROD1 (neuronal differentiation 1): experiment (PMID 33406409)
- PECAM1 (platelet and endothelial cell adhesion molecule 1): reported as CD31; experiment (PMID 18462721)
- SI (sucrase-isomaltase): experiment (PMID 32915959)
- SPINK5 (serine peptidase inhibitor Kazal type 5): experiment (PMID 31657037)
- TPH1 (tryptophan hydroxylase 1): experiment (PMID 33406409)
